Organism: Aspergillus nidulans FGSC A4
Source: Gene Ontology annotations
Aspect: molecular function
Evidence codes: IBA biological aspect of ancestor; IEA electronic annotation

Genes annotated directly (3):
- ANIA_02446: contributes to, IBA
- ANIA_05620: enables, IBA
- ANIA_07308 (uncharacterized protein): contributes to, IBA

Genes annotated directly: enables, IBA; IEA (10):
ANIA_00040, ANIA_01231, ANIA_03373, ANIA_03909, ANIA_04678, ANIA_04789, ANIA_06114, ANIA_07325, ANIA_10755, pol2

Genes annotated directly: enables, IEA (19):
ANIA_02661 ANIA_00368 ANIA_04289 ANIA_02714 ANIA_02724 ANIA_02796 ANIA_02670 ANIA_08648 ANIA_03753 ANIA_05470 ANIA_08576 ANIA_05254 ANIA_02616 ANIA_02635 ANIA_05227 ANIA_07845 ANIA_02711 ANIA_10649 ANIA_00376

GO term: DNA-directed DNA polymerase activity
Catalysis of the reaction: deoxynucleoside triphosphate + DNA(n) = diphosphate + DNA(n+1); DNA-template-directed extension of the 3'-end of a DNA strand by one nucleotide at a time.
Identifier: GO:0003887
Parent terms: is a DNA polymerase activity
